Phenotype: embryonic dorsal branch
Species: Drosophila melanogaster
Database: FlyBase phenotype annotations (phenotypic class, or the anatomical structure affected)

Genes whose perturbation gives this phenotype (1):
- pyd (polychaetoid): pyd<C5> (somatic clone) PMID:16782014; pyd<BG02748> PMID:16782014; pyd<EY04259> PMID:16782014; 2 more
